GO term: catalytic activity, acting on a nucleic acid
Species: Gallus gallus
Database: Gene Ontology annotations
Description: Catalytic activity that acts to modify a nucleic acid.
Identifier: GO:0140640
Parent terms: is a catalytic activity
Child terms with annotated genes: helicase activity (110); nuclease activity (244); mRNA cytidine N-acetyltransferase activity (1); catalytic activity, acting on DNA (324); catalytic activity, acting on RNA (431); annealing activity (7); G-quadruplex unwinding activity (2)
Aspect: molecular function
Further genes annotated only to more specific terms: 677
Evidence codes: IEA electronic annotation

Genes annotated directly: enables, IEA (4):
METTL14 METTL4 NAT10 POLG
